Organism: Homo sapiens
Source: Enrichr library PFOCR Pathways 2023
Set type: genes read from a pathway figure of a published paper
Resource: https://pfocr.wikipathways.org/

Genes (20):
STAT1, STAT2, IRF3, TLR4, TANK, RELA, TLR3, RIPK1, MYD88, TNF, TYK2, RIPK3, MLKL, JAK1, TAB2, IRF1, TRAF3, IRF9, IFNAR2, IFNAR1

Gene set: PMC6548990 F5
Study: PMC6548990
